Organism: Xenopus tropicalis
Source: Gene Ontology annotations
Aspect: molecular function
Evidence codes: IBA biological aspect of ancestor; IEA electronic annotation

Genes annotated directly (2):
- lars1 (leucyl-tRNA synthetase 1): enables, IEA; IBA
- lars2 (leucyl-tRNA synthetase 2): enables, IEA; IBA

GO term: leucine-tRNA ligase activity
Catalysis of the reaction: leucine + ATP + tRNA(Leu) = AMP + diphosphate + 2 H+ + Leu-tRNA(Leu).
Identifier: GO:0004823
Synonyms: leucyl-tRNA synthetase activity
Parent terms: is a aminoacyl-tRNA ligase activity
